Gastrin cell, pancreas
Homo sapiens, Human Reference Atlas ASCT+B tables

Located in: Islet of Langerhans
Organ: pancreas

Gene markers (3):
Gastrin, Synaptophysin, Chromogranin A
